Disease: multiple congenital anomalies-hypotonia-seizures syndrome 3
Species: Saccharomyces cerevisiae S288C
Database: Alliance of Genome Resources disease annotations
Description: A multiple congenital anomalies-hypotonia-seizures syndrome that is characterized by neonatal hypotonia, lack of psychomotor development, seizures, dysmorphic features, and variable congenital anomalies involving the cardiac, urinary, and gastrointestinal systems and that has material basis in homozygous or compound heterozygous mutation in the PIGT gene on chromosome 20q13.
Identifier: DOID:0080140
Synonyms: GLYCOSYLPHOSPHATIDYLINOSITOL BIOSYNTHESIS DEFECT 7; GPIBD7; Light Fixation Seizure Syndrome; MCAHS3; M Syndrome
Parent terms: is a autosomal recessive disease; is a multiple congenital anomalies-hypotonia-seizures syndrome; is a retinitis pigmentosa; is a intellectual disability; is a Glycosylphosphatidylinositol Deficiency; is a Multiple Abnormalities
Evidence codes: IEA electronic annotation

Associated genes (1):
- GPI16 (GPI-anchor transamidase subunit GPI16): implicated via orthology, IEA based on PIGT (Hsa)
